CL-17107
Homo sapiens, Probes & Drugs

Targets (10):
- ALDH1A1 (aldehyde dehydrogenase 1 family member A1): biochemical pActivity 5.2
- APOBEC3G (apolipoprotein B mRNA editing enzyme catalytic subunit 3G): biochemical pActivity 6.05
- FFP: biochemical pActivity 4.25
- GAA (alpha glucosidase): biochemical pActivity 4.4
- GFER (growth factor, augmenter of liver regeneration): biochemical pActivity 5.72
- KDM4E (lysine demethylase 4E): biochemical pActivity 4.75
- MAPT (microtubule associated protein tau): biochemical pActivity 4.55
- REP: biochemical pActivity 6.41
- RORC (RAR related orphan receptor C): biochemical pActivity 4.95
- SMN1 (survival of motor neuron 1, telomeric): biochemical pActivity 4.85
